Set: atp1b2
Organism: Homo sapiens
Source: Harmonizome dataset GeneRIF Biological Term Annotations
Set type: biological term
Association: gene-biological term associations from literature-supported statements describing functions of genes
Measurement: association by literature curation
ATPase, Na+/K+ transporting, beta 2 polypeptide. The protein encoded by this gene belongs to the family of Na+/K+ and H+/K+ ATPases beta chain proteins, and to the subfamily of Na+/K+ -ATPases. Na+/K+ -ATPase is an integral membrane protein responsible for establishing and maintaining the electrochemical gradients of Na and K ions across the plasma membrane. These gradients are essential for osmoregulation, for sodium-coupled transport of a variety of organic and inorganic molecules, and for electrical excitability of nerve and muscle. This enzyme is composed of two subunits, a large catalytic subunit (alpha) and a smaller glycoprotein subunit (beta). The beta subunit regulates, through assembly of alpha/beta heterodimers, the number of sodium pumps transported to the plasma membrane. The glycoprotein subunit of Na+/K+ -ATPase is encoded by multiple genes. This gene encodes a beta 2 subunit. Two transcript variants encoding different isoforms have been found for this gene. [provided by RefSeq, Dec 2014] (NCBI Entrez Gene Database, 482)

Genes (3):
ATP1A3, ATP1B2, RS1
